Organism: Gallus gallus
Source: Gene Ontology annotations
Aspect: molecular function
Evidence codes: IEA electronic annotation

Genes annotated directly (1):
- SIRT4 (sirtuin 4): enables, IEA

GO term: NAD-dependent protein biotinidase activity
Catalysis of the reaction: H2O + N6-biotinyl-L-lysyl-[protein] + NAD+ = 2''-O-biotinyl-ADP-D-ribose + L-lysyl-[protein] + nicotinamide.
Identifier: GO:0106420
Parent terms: is a acyltransferase activity, transferring groups other than amino-acyl groups
